Organism: Homo sapiens
Source: Harmonizome dataset HMDB Metabolites of Enzymes
Set type: metabolite
Association: protein-metabolite associations by manual literature curation
Measurement: association by literature curation

Genes (34):
- APOA1 (apolipoprotein A1)
- APOA4 (apolipoprotein A4)
- APOA5 (apolipoprotein A5)
- APOB (apolipoprotein B)
- APOC3 (apolipoprotein C3)
- APOE (apolipoprotein E)
- CD36 (CD36 molecule (CD36 blood group))
- CEL (carboxyl ester lipase)
- CES1 (carboxylesterase 1)
- CETP (cholesteryl ester transfer protein)
- CPT1A (carnitine palmitoyltransferase 1A)
- CPT1B (carnitine palmitoyltransferase 1B)
- CPT2 (carnitine palmitoyltransferase 2)
- DGAT1 (diacylglycerol O-acyltransferase 1)
- DGAT2 (diacylglycerol O-acyltransferase 2)
- LIPA (lipase A, lysosomal acid type)
- LIPC (lipase C, hepatic type)
- LIPE (lipase E, hormone sensitive type)
- LIPF (lipase F, gastric type)
- LIPG (lipase G, endothelial type)
- LPL (lipoprotein lipase)
- MGLL (monoglyceride lipase)
- MOGAT1 (monoacylglycerol O-acyltransferase 1)
- MOGAT2 (monoacylglycerol O-acyltransferase 2)
- MOGAT3 (monoacylglycerol O-acyltransferase 3)
- MTTP (microsomal triglyceride transfer protein)
- P4HB (prolyl 4-hydroxylase subunit beta)
- PLB1 (phospholipase B1)
- PNLIP (pancreatic lipase)
- PNLIPRP1 (pancreatic lipase related protein 1)
- PNLIPRP2 (pancreatic lipase related protein 2 (gene/pseudogene))
- PNPLA3 (patatin like domain 3, 1-acylglycerol-3-phosphate O-acyltransferase)
- PNPLA4 (patatin like domain 4, phospholipase and triacylglycerol lipase)
- SLC27A1 (solute carrier family 27 member 1)

Gene list: TG(24:1(15Z)/18:4(6Z,9Z,12Z,15Z)/22:4(7Z,10Z,13Z,16Z))
Link: http://www.hmdb.ca/metabolites/HMDB52308
